# chondroitin sulfate proteoglycan catabolic process

Organism: Danio rerio
Source: Gene Ontology annotations
Aspect: biological process
Evidence codes: IBA biological aspect of ancestor

The chemical reactions and pathways resulting in the breakdown of chondroitin sulfate proteoglycans, which consist of a core protein linked to a chondroitin sulfate glycosaminoglycan. The chondroitin sulfate chain is composed of the repeating disaccharide unit beta-(1,4)-D-glucuronic acid-beta-(1,3)-N-acetyl-D-galactosamine, the latter of which can be O-sulfated.

Genes annotated directly (1):
- gusb (glucuronidase, beta): involved in, IBA

Identifier: GO:0030207
Synonyms: chondroitin sulfate breakdown; chondroitin sulfate catabolism; chondroitin sulfate degradation; chondroitin sulphate catabolic process; chondroitin sulphate catabolism
Parent terms: is a proteoglycan catabolic process; is a chondroitin sulfate proteoglycan metabolic process
